ABarppppp
Caenorhabditis elegans, Alliance of Genome Resources curated wild-type expression

embryonic cell

Identifier: WBbt:0006186
Parent terms: is a embryonic cell

Genes expressed here (3):
- egl-18 (Putative transcription factor egl-18): (Nematoda Life Stage, in situ reporter) PMID:11532911
- elt-6 (Transcription factor elt-6): (Nematoda Life Stage, in situ reporter) PMID:11532911
- hlh-2 (Helix-loop-helix protein hlh-2): (Nematoda Life Stage, immunohistochemistry) PMID:9187144
